Organism: Homo sapiens
Source: GTRD 20.06 (part 2 of 6)
Method: at least one ChIP-seq meta-cluster of the factor in the promoter, -1000 to +100 bp from the transcription start site

Bound genes, continued:
CENATAC, CENPA, CENPB, CENPC, CENPF, CENPH, CENPK, CENPL, CENPM, CENPN, CENPO, CENPP, CENPQ, CENPS, CENPS-CORT, CENPT, CENPU, CENPW, CENPX, CEP104, CEP120, CEP126, CEP128, CEP131, CEP135,
CEP15, CEP152, CEP162, CEP164, CEP170, CEP170B, CEP192, CEP20, CEP250, CEP290, CEP295, CEP350, CEP41, CEP43, CEP44, CEP55, CEP57, CEP57L1, CEP63, CEP78, CEP83, CEP83-DT, CEP89, CEP95, CEPT1,
CERK, CERS2, CERS5, CERT1, CES1, CES2, CES3, CETN2, CETN3, CETN3-AS1, CFAP141, CFAP144, CFAP157, CFAP161, CFAP20, CFAP206, CFAP210, CFAP221, CFAP263, CFAP276, CFAP298, CFAP298-TCP10L, CFAP410, CFAP418, CFAP418-AS1,
CFAP43, CFAP46, CFAP47, CFAP52, CFAP53, CFAP54, CFAP57, CFAP61, CFAP68, CFAP69, CFAP69P1, CFAP74, CFAP90, CFAP96, CFAP97D1, CFAP99, CFB, CFDP1, CFHR3, CFHR4, CFL1, CFL1P1, CFL2, CFLAR, CFLAR-AS1,
CFP, CGAS, CGGBP1, CGN, CGRRF1, CH25H, CHAC1, CHAF1A, CHAMP1, CHCHD1, CHCHD10, CHCHD2, CHCHD2P5, CHCHD3, CHCHD4, CHCHD5, CHCHD6, CHCHD7, CHCT1, CHD1, CHD1L, CHD2, CHD3, CHD4, CHD6,
CHD7, CHD8, CHD9, CHD9NB, CHDH, CHEK1, CHEK2, CHERP, CHFR, CHI3L1, CHI3L2, CHIC2, CHID1, CHILL1, CHIT1, CHKA, CHL1, CHLSN, CHML, CHMP1B, CHMP2A, CHMP2B, CHMP3, CHMP4A, CHMP4B,
CHMP5, CHMP7, CHN1, CHN2, CHP1, CHPF, CHPF2, CHPT1, CHRAC1, CHRM1-AS1, CHRM3, CHRM3-AS1, CHRM3-AS2, CHRNA1, CHRNA2, CHRNA4, CHRNB1, CHRNB4, CHST11, CHST12, CHST2, CHSY1, CHSY3, CHTF8, CHTOP,
CHUK, CIAO1, CIAO2A, CIAO2B, CIAO3, CIAPIN1, CIB1, CIB2, CIBAR1, CIBAR1-DT, CIBAR2, CIC, CIDEB, CIDECP1, CIITA, CILK1, CIMAP1B, CIMAP3, CIMIP5, CINP, CIP2A, CIPC, CIRBP, CIROZ, CIRSR,
CISD3, CISTR, CIT, CITED2, CITED4, CIZ1, CKAP2, CKAP2-DT, CKAP4, CKAP5, CKB, CKLF, CKMT2, CKMT2-AS1, CKS1B, CKS2, CLASP1, CLASP2, CLASRP, CLCA2, CLCC1, CLCF1, CLCN3, CLCN5, CLCN6,
CLCN7, CLCNKA, CLDN14, CLDN14-AS1, CLDN16, CLDN19, CLDN3, CLDN4, CLDN6, CLDN7, CLDN8, CLDND1, CLDND2, CLEC10A, CLEC11A, CLEC12A, CLEC16A, CLEC17A, CLEC2D, CLEC4G, CLEC4OP, CLHC1, CLIC1, CLIC3, CLIC4,
CLIC5, CLINT1, CLIP1, CLIP2, CLIP4, CLK1, CLK2, CLK3, CLK4, CLMB, CLMP, CLN3, CLN5, CLN6, CLN8, CLN8-AS1, CLNS1A, CLP1, CLPB, CLPP, CLPSL1, CLPSL2, CLPTM1, CLPTM1L, CLPX,
CLSPN, CLTA, CLTB, CLTC, CLUH, CLUL1, CLVS1, CLYBL, CMAS, CMBL, CMC1, CMC1P2, CMC2, CMC4, CMPK1, CMPK1P2, CMPK2, CMTM3, CMTM4, CMTM8, CMTR1, CMTR2, CMYA5, CNBD2, CNBP,
CNDP1, CNDP2, CNEP1R1, CNGA1, CNGA3, CNGB1, CNIH1, CNIH2, CNIH3, CNIH3-AS2, CNIH4, CNKSR3, CNNM3, CNNM4, CNOT1, CNOT10, CNOT11, CNOT12, CNOT2, CNOT3, CNOT4, CNOT6, CNOT6L, CNOT7, CNOT8,
CNOT9, CNPPD1, CNPY2, CNPY3, CNPY4, CNR1, CNR2, CNRIP1, CNST, CNTD1, CNTF, CNTLN, CNTN2, CNTN4, CNTN4-AS2, CNTNAP1, CNTNAP2, CNTNAP3B, CNTNAP5, CNTRL, CNTROB, COA1, COA3, COA4, COA5,
COA6, COA6-AS1, COASY, COG1, COG2, COG3, COG4, COG5, COG6, COG7, COG8, COIL, COL11A1, COL12A1, COL16A1, COL18A1, COL19A1, COL1A1, COL20A1, COL24A1, COL27A1, COL3A1, COL4A1, COL4A2, COL6A3,
COL6A4P1, COL7A1, COL9A2, COL9A3, COLCA1, COLEC10, COLGALT1, COLGALT2, COMMD1, COMMD10, COMMD2, COMMD4, COMMD5, COMMD6, COMMD7, COMMD9, COMT, COMTD1, COP1, COPA, COPB1, COPB2, COPB2-DT, COPE, COPG1,
COPRS, COPS2, COPS3, COPS4, COPS5, COPS6, COPS7A, COPS7B, COPS8, COPS8-DT, COPS9, COPZ1, COPZ2, COQ10A, COQ10B, COQ2, COQ3, COQ4, COQ5, COQ6, COQ7, COQ7-DT, COQ8A, COQ8B, COQ9,
CORO1A, CORO1B, CORO1C, CORO6, CORO7, CORO7-PAM16, COTL1, COX11, COX15, COX16, COX17, COX18, COX19, COX20, COX4I1, COX5A, COX5B, COX5BP2, COX6A1, COX6A1P4, COX6B1, COX6C, COX7A2, COX7A2L, COX7B,
COX7C, COX7CP3, COX8A, COXFA4, COXFA4L3, CP, CPA4, CPA6, CPAMD8, CPAP, CPB2-AS1, CPE, CPEB1, CPEB1-AS1, CPEB2, CPEB2-DT, CPEB3, CPEB4, CPED1, CPLANE1, CPLX2, CPM, CPNE1, CPNE2, CPNE4,
CPNE5, CPNE8, CPPED1, CPQ, CPS1, CPSF1, CPSF2, CPSF3, CPSF4, CPSF4L, CPT1C, CPT2, CPVL, CPVL-AS2, CR2, CR559946.1, CR559946.2, CRACDL, CRACR2B, CRADD, CRAMP1, CRAT, CRB1, CRBN, CRCP,
CREB1, CREB3, CREB3L1, CREB3L2, CREB3L2-AS1, CREB3L4, CREB5, CREBL2, CREBRF, CREBZF, CREG1, CRELD1, CRELD2, CREM, CRHR1, CRHR2, CRIM1, CRIP1, CRIP2, CRIP3, CRIPT, CRK, CRKL, CRLF1, CRLF2,
CRLF3, CRLS1, CRNKL1, CROCC, CROCCP2, CROCCP3, CRPPA-AS1, CRTAP, CRTC2, CRTC3-AS1, CRY2, CRYAB, CRYBB2, CRYBG1, CRYGS, CRYL1, CRYM, CRYZ, CRYZL1, CRYZL2P, CRYZL2P-SEC16B, CS, CSAD, CSDE1, CSF1,
CSF1R, CSF2RA, CSF3, CSF3R, CSHL1, CSK, CSKMT, CSNK1A1, CSNK1D, CSNK1G1, CSNK1G2, CSNK1G3, CSNK2A2, CSNK2B, CSPG4P13, CSPP1, CSRNP2, CSRP1, CSRP1-AS1, CST13P, CST2, CST3, CST5, CST6, CST9L,
CSTBP1, CSTF1, CSTF2, CSTF2T, CSTF3, CSTF3-DT, CSTPP1, CT62, CT70, CT75, CTAGE11P, CTAGE12P, CTAGE16P, CTBP2, CTBS, CTC1, CTCF, CTDNEP1, CTDP1, CTDSP1, CTDSPL2, CTF1, CTH, CTHRC1, CTIF,
CTNNA1, CTNNA3, CTNNB1, CTNNBIP1, CTNNBL1, CTNS, CTPS1, CTPS2, CTR9, CTSA, CTSB, CTSC, CTSD, CTSE, CTSG, CTSH, CTSL, CTSS, CTSZ, CTTN, CTTNBP2, CTTNBP2NL, CTU1, CTU2, CU104787.1,
CUBN, CUEDC1, CUEDC2, CUL2, CUL3, CUL4A, CUL4B, CUL5, CUL7, CUL9, CUTA, CUTC, CUX1, CUZD1, CWC15, CWC22, CWC25, CWC27, CWF19L1, CWF19L2, CX3CR1, CXCL2, CXCL3, CXCL6, CXCL8,
CXCR2, CXCR3, CXCR4, CXCR5, CXorf38, CXorf58, CXXC1, CXXC5, CYB561, CYB561A3, CYB561D1, CYB561D2, CYB5B, CYB5D1, CYB5D2, CYB5R1, CYB5R4, CYB5R5, CYBA, CYBB, CYBC1, CYBRD1, CYC1, CYCS, CYFIP1,
CYFIP2, CYGB, CYLD, CYMP, CYP19A1, CYP1A1, CYP1B1, CYP1B1-AS1, CYP20A1, CYP24A1, CYP26B1, CYP27A1, CYP2B6, CYP2B7P, CYP2C8, CYP2E1, CYP2F1, CYP2R1, CYP2S1, CYP3A4, CYP3A43, CYP3A5, CYP46A1, CYP4B1, CYP4F12,
CYP4F26P, CYP4F3, CYP4V2, CYP51A1, CYP51A1-AS1, CYP7B1, CYREN, CYRIA, CYRIB, CYS1, CYSLTR1, CYSRT1, CYSTM1, CYTH1, CYTH2, CYTH4, CYTIP, CYTOR, CYYR1, CZIB, CZIB-DT, DAAM1, DAB1, DAB2, DAB2IP,
DACH1, DAD1, DAGLB, DALRD3, DANCR, DAP-DT, DAP3, DAPK3, DAPP1, DARS1, DARS1-AS1, DARS2, DAXX, DAZAP1, DAZAP2, DBF4, DBF4B, DBI, DBIL5P, DBN1, DBNDD1, DBNDD2, DBNL, DBP, DBT,
DCAF1, DCAF10, DCAF11, DCAF12, DCAF13, DCAF15, DCAF16, DCAF17, DCAF5, DCAF6, DCAF7, DCAF8, DCAKD, DCANP1, DCBLD2, DCDC1, DCHS2, DCK, DCLRE1A, DCLRE1B, DCLRE1C, DCP1A, DCP1B, DCP2, DCPH1,
DCST2, DCTD, DCTN1, DCTN2, DCTN3, DCTN4, DCTN5, DCTN6, DCTN6-DT, DCTPP1, DCUN1D3, DCUN1D4, DCUN1D5, DCXR, DCXR-DT, DDA1, DDAH1, DDAH2, DDB1, DDB2, DDC, DDHD1, DDHD1-DT, DDHD2, DDI2,
DDIAS, DDIT3, DDIT4, DDIT4-AS1, DDIT4L, DDOST, DDR1, DDR2, DDX1, DDX10, DDX11, DDX11-AS1, DDX11L10, DDX17, DDX18, DDX19A, DDX19A-DT, DDX19B, DDX20, DDX21, DDX23, DDX24, DDX25, DDX27, DDX39B,
DDX39B-AS1, DDX3X, DDX41, DDX42, DDX43P3, DDX46, DDX47, DDX49, DDX5, DDX50, DDX51, DDX52, DDX54, DDX55, DDX56, DDX59, DDX59-AS1, DDX6, DDX60, DDX60L, DEAF1, DECR1, DECR2, DEDD, DEDD2,
DEF6, DEF8, DEFA1B, DEFA4, DEFB1, DEFB109F, DEFB119, DEGS1, DEK, DELE1, DEMA1, DENND10, DENND11, DENND1B, DENND2B, DENND2D, DENND3, DENND3-AS1, DENND4A, DENND4B, DENND4C, DENND5A, DENND5B, DENND5B-AS1, DENND6A-DT,
DENND6B, DENR, DEPDC1, DEPDC1-AS2, DEPDC4, DEPDC5, DEPDC7, DEPP1, DEPTOR, DERL1, DERL2, DERL3, DESI1, DESI2, DET1, DEUP1, DFFA, DFFB, DGAT1, DGCR6L, DGCR8, DGKA, DGKD, DGKE, DGKG,
DGKH, DGKI, DGKQ, DGKZ, DGLUCY, DGUOK, DHCR7, DHCR7-DT, DHDDS, DHFR, DHFR2, DHODH, DHPS, DHRS1, DHRS11, DHRS13, DHRS2, DHRS3, DHRS4, DHRS4-AS1, DHRS4L1, DHRS4L2, DHRS7, DHRS9, DHTKD1,
DHX16, DHX29, DHX30, DHX32, DHX33, DHX34, DHX36, DHX37, DHX38, DHX40, DHX57, DHX58, DHX8, DIABLO, DIAPH1, DIAPH1-AS1, DIAPH3, DICER1, DICER1-AS1, DIDO1, DIMT1, DIO1, DIO2, DIP2A, DIP2B,
DIP2C-AS1, DIPK1A, DIPK2A, DIRAS3, DIRC3, DIS3, DIS3L, DIS3L-AS1, DIS3L2, DISC1, DISP2, DIXDC1, DKK1, DKK2, DKKL1, DLAT, DLC1, DLD, DLEU2, DLG1, DLG2, DLG4, DLGAP1-AS6, DLGAP4, DLGAP5,
DLL1, DLST, DLX1, DLX3, DLX4, DMAC2, DMAC2L, DMAP1, DMKN, DMP1-AS1, DMRT2, DMRT3, DMRTA2, DMTF1, DMTF1-AS1, DMWD, DMXL1, DMXL2, DNA2, DNAAF1, DNAAF10, DNAAF11, DNAAF19, DNAAF3, DNAAF4,
DNAAF4-CCPG1, DNAAF5, DNAAF8, DNAH10, DNAH11, DNAH14, DNAH17, DNAH2, DNAH5, DNAH8, DNAI1, DNAI2, DNAI3, DNAI4, DNAI7, DNAJA1, DNAJA2, DNAJA2-DT, DNAJA3, DNAJA4, DNAJA4-DT, DNAJB1, DNAJB11, DNAJB12, DNAJB13,
DNAJB14, DNAJB2, DNAJB4, DNAJB5, DNAJB5-DT, DNAJB6, DNAJB9, DNAJC1, DNAJC11, DNAJC13, DNAJC14, DNAJC16, DNAJC17, DNAJC18, DNAJC19, DNAJC2, DNAJC24, DNAJC25, DNAJC25-GNG10, DNAJC27, DNAJC27-AS1, DNAJC28, DNAJC3, DNAJC3-DT, DNAJC4,
DNAJC5, DNAJC5G, DNAJC7, DNAJC8, DNAJC9-AS1, DNASE1, DNASE1L2, DNASE2, DNASE2B, DNER, DNHD1, DNLZ, DNM1, DNM1L, DNM2, DNMT1, DNMT3A, DNMT3B, DNPEP, DNPEP-AS1, DNPH1, DNTTIP1, DNTTIP2, DOC2A, DOCK10,
DOCK2, DOCK4, DOCK5, DOCK6, DOCK7-DT, DOCK8, DOCK8-AS1, DOCK9, DOHH, DOK1, DOK2, DOK3, DOK4, DOK6, DOK7, DOLK, DOLPP1, DONSON, DOP1A, DOP1B, DOT1L, DOT1L-AS1, DPAGT1, DPCD, DPEP1,
DPEP2, DPF1, DPF2, DPF3, DPH1, DPH2, DPH3, DPH5, DPH5-DT, DPH6, DPH6-DT, DPH7, DPM1, DPM2, DPM3, DPP10, DPP3, DPP4, DPP7, DPP8, DPP9, DPY19L1, DPY19L2, DPY19L2P2, DPY19L3,
DPY19L3-DT, DPY19L4, DPY30, DPYD, DPYS, DPYSL2, DPYSL4, DQX1, DR1, DRAM1, DRAM2, DRAP1, DRC10, DRC12, DRC2, DRC3, DRC4, DRC8, DRC9, DRD5, DRG1, DRG2, DROSHA, DSCC1, DSE,
DSN1, DST, DSTN, DSTYK, DTD1, DTD2, DTL, DTNA, DTNB, DTWD1, DTWD2, DTX1, DTX2, DTX3L, DTX4, DTYMK, DUBR, DUS1L, DUS2, DUS3L, DUSP1, DUSP10, DUSP11, DUSP12, DUSP14,
DUSP16, DUSP22, DUSP23, DUSP28, DUSP3, DUSP4, DUSP5, DUSP6, DUSP7, DUSP8, DUT, DUT-AS1, DUX4L17, DUX4L18, DVL1, DVL2, DXO, DYM, DYM-AS1, DYNC1I2, DYNC1LI2-DT, DYNC2H1, DYNC2I1, DYNC2I2, DYNC2LI1,
DYNLL1, DYNLRB1, DYNLRB2, DYNLT1, DYNLT2, DYNLT2B, DYNLT3, DYNLT4, DYNLT5, DYRK1A, DYRK1B, DYRK2, DYRK3, DYRK3-AS1, DYRK4, DYSF, DZANK1, DZIP1L, DZIP3, E2F3, E2F4, E2F5, E2F7, E4F1, EAF1,
EAF2, EARS2, EBAG9, EBF1, EBF2, EBI3, EBNA1BP2, EBP, EBPL, ECD, ECE1, ECE1-AS1, ECE2, ECH1, ECHDC1, ECHDC2, ECI1, ECI2, ECI2-DT, ECPAS, ECSIT, ECT2, EDARADD, EDC3, EDC4,
EDDM13, EDEM1, EDEM2, EDEM3, EDF1, EDIL3, EDIL3-DT, EDN1, EDNRB, EDRF1, EDRF1-DT, EEA1, EED, EEF1A1, EEF1A1P23, EEF1AKMT1, EEF1AKMT2, EEF1AKMT3, EEF1B2, EEF1D, EEF1DP6, EEF1G, EEF2, EEF2K, EEF2KMT,
EEFSEC, EEIG2, EEPD1, EFCAB10, EFCAB12, EFCAB13, EFCAB14, EFCAB5, EFCAB6, EFCAB6-DT, EFCAB7, EFEMP1, EFEMP2, EFHB, EFHC1, EFHD1, EFHD2, EFL1, EFNA1, EFNA2, EFNA3, EFNA4, EFNA4-EFNA3, EFNA5, EFR3A,
EFTUD2, EGFL7, EGFLAM, EGFR, EGILA, EGLN1, EGLN2, EGLN3, EGOT, EGR1, EGR2, EGR3, EHBP1L1, EHD1, EHD2, EHD3, EHD4, EHF, EHHADH, EHMT1, EI24, EID1, EID2B, EIF1, EIF1AD,
EIF1AX, EIF1B, EIF2A, EIF2AK1, EIF2AK3, EIF2AK3-DT, EIF2AK4, EIF2B1, EIF2B2, EIF2B3, EIF2B4, EIF2B5, EIF2D, EIF2S1, EIF2S2, EIF2S3, EIF3A, EIF3B, EIF3D, EIF3E, EIF3EP4, EIF3F, EIF3G, EIF3H, EIF3I,
EIF3J, EIF3J-DT, EIF3K, EIF3L, EIF3M, EIF4A1, EIF4A2, EIF4A3, EIF4E, EIF4E2, EIF4EBP1, EIF4EBP2, EIF4EBP3, EIF4ENIF1, EIF4G1, EIF4G2, EIF4G3, EIF5, EIF5A, EIF5B, EIF6, EIPR1, ELAC1, ELAC2, ELANE,
ELAPOR1, ELAPOR2, ELAVL1, ELAVL2, ELAVL4, ELF1, ELF2, ELF3, ELF4, ELK1, ELK4, ELL, ELL2, ELL3, ELMO1, ELMO2, ELMOD2, ELMOD3, ELN-AS1, ELOA, ELOA-AS1, ELOA3D, ELOC, ELOF1, ELOVL1,
ELOVL3, ELOVL5, ELOVL6, ELOVL7, ELP1, ELP2, ELP3, ELP5, ELP6, EMB, EMBP1, EMC1, EMC1-AS1, EMC10, EMC2, EMC3, EMC4, EMC6, EMC7, EMC8, EMC9, EME1, EME2, EMG1, EMG1-1,
EML2, EML2-AS1, EML3, EML6, EMP1, EMP3, EMSY, EMSY-DT, EMX1, EN1, ENAH, ENAM, ENC1, ENDOG, ENDOV, ENG, ENGASE, ENKD1, ENO1, ENO1-AS1, ENO3, ENOPH1, ENOSF1, ENOX2, ENPEP,
ENPP1, ENPP2, ENPP3, ENPP4, ENPP6, ENPP7P14, ENSA, ENSG00000004866, ENSG00000064489, ENSG00000100101, ENSG00000105793, ENSG00000105889, ENSG00000111780, ENSG00000111850, ENSG00000115239, ENSG00000116957, ENSG00000120709, ENSG00000124224, ENSG00000124593, ENSG00000125695, ENSG00000126861, ENSG00000130703, ENSG00000133961, ENSG00000139323, ENSG00000140650,
ENSG00000141858, ENSG00000141979, ENSG00000142539, ENSG00000144455, ENSG00000144785, ENSG00000145391, ENSG00000148362, ENSG00000150526, ENSG00000151327, ENSG00000152926, ENSG00000154874, ENSG00000156273, ENSG00000158169, ENSG00000158747, ENSG00000159216, ENSG00000159712, ENSG00000162699, ENSG00000162840, ENSG00000163156, ENSG00000164053, ENSG00000164616, ENSG00000165121, ENSG00000166848, ENSG00000167459, ENSG00000167774,
ENSG00000167807, ENSG00000168852, ENSG00000169093, ENSG00000170919, ENSG00000171570, ENSG00000171714, ENSG00000172971, ENSG00000172974, ENSG00000173366, ENSG00000174408, ENSG00000174495, ENSG00000174840, ENSG00000175170, ENSG00000176124, ENSG00000176510, ENSG00000176659, ENSG00000176700, ENSG00000176752, ENSG00000176933, ENSG00000177337, ENSG00000177738, ENSG00000178082, ENSG00000178130, ENSG00000178596, ENSG00000178636,
ENSG00000178734, ENSG00000178882, ENSG00000179038, ENSG00000179342, ENSG00000180071, ENSG00000180385, ENSG00000181135, ENSG00000181222, ENSG00000181355, ENSG00000182109, ENSG00000182347, ENSG00000184012, ENSG00000184220, ENSG00000185168, ENSG00000186047, ENSG00000186184, ENSG00000186301, ENSG00000186448, ENSG00000186854, ENSG00000187534, ENSG00000188002, ENSG00000188185, ENSG00000188365, ENSG00000188399, ENSG00000196096,
ENSG00000196295, ENSG00000196605, ENSG00000196741, ENSG00000196826, ENSG00000196951, ENSG00000197182, ENSG00000197214, ENSG00000197536, ENSG00000197912, ENSG00000197943, ENSG00000198106, ENSG00000198857, ENSG00000198948, ENSG00000200084, ENSG00000200198, ENSG00000202360, ENSG00000203321, ENSG00000203441, ENSG00000203497, ENSG00000203546, ENSG00000203706, ENSG00000203709, ENSG00000203761, ENSG00000203804, ENSG00000204055,
ENSG00000204060, ENSG00000204529, ENSG00000204584, ENSG00000204709, ENSG00000204860, ENSG00000205360, ENSG00000205414, ENSG00000205464, ENSG00000205622, ENSG00000205794, ENSG00000205955, ENSG00000206120, ENSG00000206828, ENSG00000207922, ENSG00000211673, ENSG00000212127, ENSG00000212978, ENSG00000213016, ENSG00000213032, ENSG00000213160, ENSG00000213172, ENSG00000213204, ENSG00000213228, ENSG00000213232, ENSG00000213297,
ENSG00000213331, ENSG00000213332, ENSG00000213461, ENSG00000213488, ENSG00000213673, ENSG00000213707, ENSG00000213786, ENSG00000213888, ENSG00000213904, ENSG00000213926, ENSG00000213999, ENSG00000214077, ENSG00000214106, ENSG00000214111, ENSG00000214144, ENSG00000214145, ENSG00000214189, ENSG00000214200, ENSG00000214210, ENSG00000214222, ENSG00000214264, ENSG00000214269, ENSG00000214347, ENSG00000214369, ENSG00000214439,
ENSG00000214533, ENSG00000214546, ENSG00000214593, ENSG00000214646, ENSG00000214743, ENSG00000214900, ENSG00000214999, ENSG00000215067, ENSG00000215110, ENSG00000215146, ENSG00000215154, ENSG00000215156, ENSG00000215158, ENSG00000215440, ENSG00000215447, ENSG00000215464, ENSG00000215483, ENSG00000215512, ENSG00000215546, ENSG00000215838, ENSG00000215878, ENSG00000215881, ENSG00000215909, ENSG00000216307, ENSG00000216378,
ENSG00000216523, ENSG00000216621, ENSG00000216809, ENSG00000216835, ENSG00000217314, ENSG00000217488, ENSG00000217783, ENSG00000217801, ENSG00000217825, ENSG00000218018, ENSG00000218027, ENSG00000218180, ENSG00000218261, ENSG00000218283, ENSG00000218749, ENSG00000219669, ENSG00000220412, ENSG00000220635, ENSG00000220734, ENSG00000220884, ENSG00000220937, ENSG00000221961, ENSG00000221990, ENSG00000222438, ENSG00000223436,
ENSG00000223473, ENSG00000223475, ENSG00000223478, ENSG00000223485, ENSG00000223503, ENSG00000223508, ENSG00000223559, ENSG00000223617, ENSG00000223635, ENSG00000223653, ENSG00000223725, ENSG00000223745, ENSG00000223768, ENSG00000223797, ENSG00000223799, ENSG00000223847, ENSG00000223935, ENSG00000223984, ENSG00000223986, ENSG00000224032, ENSG00000224043, ENSG00000224086, ENSG00000224093, ENSG00000224157, ENSG00000224162,
ENSG00000224220, ENSG00000224232, ENSG00000224307, ENSG00000224311, ENSG00000224321, ENSG00000224344, ENSG00000224358, ENSG00000224367, ENSG00000224407, ENSG00000224441, ENSG00000224442, ENSG00000224467, ENSG00000224505, ENSG00000224540, ENSG00000224555, ENSG00000224565, ENSG00000224579, ENSG00000224604, ENSG00000224616, ENSG00000224647, ENSG00000224653, ENSG00000224666, ENSG00000224685, ENSG00000224713, ENSG00000224723,
ENSG00000224727, ENSG00000224758, ENSG00000224776, ENSG00000224807, ENSG00000224808, ENSG00000224897, ENSG00000224916, ENSG00000224961, ENSG00000224968, ENSG00000224988, ENSG00000225122, ENSG00000225142, ENSG00000225170, ENSG00000225205, ENSG00000225328, ENSG00000225329, ENSG00000225370, ENSG00000225371, ENSG00000225402, ENSG00000225446, ENSG00000225506, ENSG00000225511, ENSG00000225513, ENSG00000225580, ENSG00000225603,
ENSG00000225638, ENSG00000225675, ENSG00000225710, ENSG00000225719, ENSG00000225727, ENSG00000225742, ENSG00000225760, ENSG00000225774, ENSG00000225813, ENSG00000225850, ENSG00000225869, ENSG00000225871, ENSG00000225880, ENSG00000225885, ENSG00000225914, ENSG00000225938, ENSG00000225940, ENSG00000225969, ENSG00000225975, ENSG00000225981, ENSG00000225990, ENSG00000226055, ENSG00000226200, ENSG00000226212, ENSG00000226220,
ENSG00000226239, ENSG00000226273, ENSG00000226314, ENSG00000226340, ENSG00000226356, ENSG00000226361, ENSG00000226419, ENSG00000226435, ENSG00000226445, ENSG00000226468, ENSG00000226557, ENSG00000226570, ENSG00000226604, ENSG00000226664, ENSG00000226693, ENSG00000226745, ENSG00000226790, ENSG00000226803, ENSG00000226822, ENSG00000226853, ENSG00000226912, ENSG00000226942, ENSG00000226944, ENSG00000226952, ENSG00000226973,
ENSG00000226989, ENSG00000227018, ENSG00000227028, ENSG00000227036, ENSG00000227055, ENSG00000227062, ENSG00000227072, ENSG00000227073, ENSG00000227110, ENSG00000227198, ENSG00000227201, ENSG00000227398, ENSG00000227482, ENSG00000227491, ENSG00000227492, ENSG00000227508, ENSG00000227540, ENSG00000227543, ENSG00000227589, ENSG00000227616, ENSG00000227621, ENSG00000227625, ENSG00000227671, ENSG00000227702, ENSG00000227706,
ENSG00000227710, ENSG00000227728, ENSG00000227775, ENSG00000227799, ENSG00000227907, ENSG00000227910, ENSG00000227946, ENSG00000227952, ENSG00000227953, ENSG00000227959, ENSG00000228007, ENSG00000228015, ENSG00000228044, ENSG00000228055, ENSG00000228065, ENSG00000228143, ENSG00000228144, ENSG00000228175, ENSG00000228201, ENSG00000228242, ENSG00000228252, ENSG00000228262, ENSG00000228265, ENSG00000228274, ENSG00000228288,
ENSG00000228293, ENSG00000228322, ENSG00000228323, ENSG00000228327, ENSG00000228350, ENSG00000228360, ENSG00000228393, ENSG00000228404, ENSG00000228420, ENSG00000228432, ENSG00000228453, ENSG00000228477, ENSG00000228481, ENSG00000228506, ENSG00000228512, ENSG00000228589, ENSG00000228620, ENSG00000228624, ENSG00000228626, ENSG00000228638, ENSG00000228704, ENSG00000228770, ENSG00000228791, ENSG00000228801, ENSG00000228823,
ENSG00000228839, ENSG00000228903, ENSG00000228917, ENSG00000228928, ENSG00000228956, ENSG00000228976, ENSG00000229023, ENSG00000229067, ENSG00000229140, ENSG00000229155, ENSG00000229167, ENSG00000229213, ENSG00000229228, ENSG00000229254, ENSG00000229291, ENSG00000229325, ENSG00000229345, ENSG00000229360, ENSG00000229365, ENSG00000229386, ENSG00000229388, ENSG00000229431, ENSG00000229498, ENSG00000229539, ENSG00000229550,
ENSG00000229582, ENSG00000229590, ENSG00000229647, ENSG00000229694, ENSG00000229715, ENSG00000229782, ENSG00000229792, ENSG00000229862, ENSG00000229906, ENSG00000229928, ENSG00000229946, ENSG00000229947, ENSG00000229970, ENSG00000230021, ENSG00000230024, ENSG00000230053, ENSG00000230084, ENSG00000230124, ENSG00000230138, ENSG00000230155, ENSG00000230185, ENSG00000230284, ENSG00000230290, ENSG00000230310, ENSG00000230313,
ENSG00000230322, ENSG00000230337, ENSG00000230398, ENSG00000230428, ENSG00000230434, ENSG00000230438, ENSG00000230526, ENSG00000230530, ENSG00000230570, ENSG00000230585, ENSG00000230604, ENSG00000230658, ENSG00000230682, ENSG00000230695, ENSG00000230729, ENSG00000230796, ENSG00000230832, ENSG00000230834, ENSG00000230918, ENSG00000230929, ENSG00000230955, ENSG00000231069, ENSG00000231113, ENSG00000231147, ENSG00000231150,
ENSG00000231154, ENSG00000231160, ENSG00000231170, ENSG00000231264, ENSG00000231304, ENSG00000231369, ENSG00000231381, ENSG00000231424, ENSG00000231466, ENSG00000231468, ENSG00000231471, ENSG00000231529, ENSG00000231544, ENSG00000231547, ENSG00000231564, ENSG00000231588, ENSG00000231703, ENSG00000231711, ENSG00000231744, ENSG00000231747, ENSG00000231770, ENSG00000231793, ENSG00000231808, ENSG00000231840, ENSG00000231881,
ENSG00000231976, ENSG00000231991, ENSG00000231996, ENSG00000232022, ENSG00000232027, ENSG00000232044, ENSG00000232046, ENSG00000232065, ENSG00000232096, ENSG00000232098, ENSG00000232104, ENSG00000232117, ENSG00000232118, ENSG00000232208, ENSG00000232273, ENSG00000232354, ENSG00000232380, ENSG00000232486, ENSG00000232491, ENSG00000232553, ENSG00000232599, ENSG00000232603, ENSG00000232618, ENSG00000232793, ENSG00000232807,
ENSG00000232848, ENSG00000232874, ENSG00000232908, ENSG00000232912, ENSG00000233008, ENSG00000233025, ENSG00000233038, ENSG00000233058, ENSG00000233099, ENSG00000233246, ENSG00000233270, ENSG00000233396, ENSG00000233410, ENSG00000233473, ENSG00000233483, ENSG00000233509, ENSG00000233529, ENSG00000233537, ENSG00000233547, ENSG00000233575, ENSG00000233626, ENSG00000233639, ENSG00000233664, ENSG00000233665, ENSG00000233672,
ENSG00000233684, ENSG00000233720, ENSG00000233723, ENSG00000233730, ENSG00000233766, ENSG00000233780, ENSG00000233797, ENSG00000233806, ENSG00000233825, ENSG00000233846, ENSG00000233850, ENSG00000233858, ENSG00000233870, ENSG00000233937, ENSG00000233975, ENSG00000233980, ENSG00000234076, ENSG00000234142, ENSG00000234174, ENSG00000234233, ENSG00000234261, ENSG00000234274, ENSG00000234279, ENSG00000234283, ENSG00000234297,
ENSG00000234352, ENSG00000234379, ENSG00000234402, ENSG00000234478, ENSG00000234489, ENSG00000234494, ENSG00000234556, ENSG00000234590, ENSG00000234678, ENSG00000234688, ENSG00000234695, ENSG00000234770, ENSG00000234771, ENSG00000234784, ENSG00000234811, ENSG00000234816, ENSG00000234862, ENSG00000234863, ENSG00000235009, ENSG00000235010, ENSG00000235013, ENSG00000235035, ENSG00000235058, ENSG00000235072, ENSG00000235115,
ENSG00000235121, ENSG00000235128, ENSG00000235137, ENSG00000235148, ENSG00000235151, ENSG00000235159, ENSG00000235181, ENSG00000235189, ENSG00000235200, ENSG00000235214, ENSG00000235298, ENSG00000235354, ENSG00000235371, ENSG00000235408, ENSG00000235420, ENSG00000235424, ENSG00000235489, ENSG00000235491, ENSG00000235501, ENSG00000235513, ENSG00000235525, ENSG00000235532, ENSG00000235549, ENSG00000235579, ENSG00000235629,
ENSG00000235645, ENSG00000235790, ENSG00000235819, ENSG00000235833, ENSG00000235848, ENSG00000235888, ENSG00000235910, ENSG00000235944, ENSG00000235988, ENSG00000236008, ENSG00000236021, ENSG00000236099, ENSG00000236156, ENSG00000236172, ENSG00000236200, ENSG00000236208, ENSG00000236244, ENSG00000236255, ENSG00000236269, ENSG00000236318, ENSG00000236347, ENSG00000236352, ENSG00000236355, ENSG00000236440, ENSG00000236505,
ENSG00000236514, ENSG00000236540, ENSG00000236580, ENSG00000236591, ENSG00000236617, ENSG00000236703, ENSG00000236713, ENSG00000236751, ENSG00000236816, ENSG00000236848, ENSG00000236869, ENSG00000236936, ENSG00000237026, ENSG00000237054, ENSG00000237057, ENSG00000237072, ENSG00000237090, ENSG00000237130, ENSG00000237193, ENSG00000237200, ENSG00000237249, ENSG00000237298, ENSG00000237352, ENSG00000237436, ENSG00000237529,
ENSG00000237620, ENSG00000237637, ENSG00000237719, ENSG00000237753, ENSG00000237797, ENSG00000237806, ENSG00000237854, ENSG00000237860, ENSG00000237864, ENSG00000237879, ENSG00000237922, ENSG00000237939, ENSG00000237945, ENSG00000237955, ENSG00000237978, ENSG00000237980, ENSG00000238041, ENSG00000238045, ENSG00000238049, ENSG00000238063, ENSG00000238081, ENSG00000238123, ENSG00000238132, ENSG00000238143, ENSG00000238150,
ENSG00000238164, ENSG00000238178, ENSG00000238221, ENSG00000238266, ENSG00000238268, ENSG00000238285, ENSG00000238287, ENSG00000238290, ENSG00000239332, ENSG00000239395, ENSG00000239443, ENSG00000239523, ENSG00000239544, ENSG00000239600, ENSG00000239641, ENSG00000239793, ENSG00000239911, ENSG00000239969, ENSG00000240058, ENSG00000240063, ENSG00000240107, ENSG00000240180, ENSG00000240477, ENSG00000240520, ENSG00000240524,
ENSG00000240535, ENSG00000240621, ENSG00000240875, ENSG00000241073, ENSG00000241098, ENSG00000241102, ENSG00000241228, ENSG00000241353, ENSG00000241464, ENSG00000241529, ENSG00000241573, ENSG00000241622, ENSG00000241627, ENSG00000241690, ENSG00000241721, ENSG00000241767, ENSG00000241907, ENSG00000241990, ENSG00000242073, ENSG00000242119, ENSG00000242147, ENSG00000242162, ENSG00000242195, ENSG00000242242, ENSG00000242262,
ENSG00000242337, ENSG00000242444, ENSG00000242573, ENSG00000242735, ENSG00000242759, ENSG00000242770, ENSG00000242849, ENSG00000243024, ENSG00000243243, ENSG00000243300, ENSG00000243345, ENSG00000243491, ENSG00000243694, ENSG00000243721, ENSG00000243766, ENSG00000243832, ENSG00000244036, ENSG00000244144, ENSG00000244239, ENSG00000244300, ENSG00000244301, ENSG00000244310, ENSG00000244346, ENSG00000244479, ENSG00000244490,
ENSG00000244541, ENSG00000244560, ENSG00000244573, ENSG00000244619, ENSG00000244879, ENSG00000245281, ENSG00000245322, ENSG00000245385, ENSG00000245468, ENSG00000245526, ENSG00000245552, ENSG00000245662, ENSG00000245694, ENSG00000245750, ENSG00000245768, ENSG00000245904, ENSG00000245910, ENSG00000245958, ENSG00000246095, ENSG00000246100, ENSG00000246250, ENSG00000246263, ENSG00000246323, ENSG00000246334, ENSG00000246451,
ENSG00000246560, ENSG00000246982, ENSG00000247134, ENSG00000247199, ENSG00000247324, ENSG00000247570, ENSG00000247699, ENSG00000248092, ENSG00000248101, ENSG00000248161, ENSG00000248209, ENSG00000248222, ENSG00000248235, ENSG00000248275, ENSG00000248334, ENSG00000248337, ENSG00000248491, ENSG00000248503, ENSG00000248538, ENSG00000248587, ENSG00000248590, ENSG00000248668, ENSG00000248682, ENSG00000248693, ENSG00000248727,
ENSG00000248795, ENSG00000248873, ENSG00000248884, ENSG00000248925, ENSG00000248949, ENSG00000248993, ENSG00000248996, ENSG00000249069, ENSG00000249071, ENSG00000249085, ENSG00000249129, ENSG00000249141, ENSG00000249149, ENSG00000249189, ENSG00000249209, ENSG00000249216, ENSG00000249226, ENSG00000249240, ENSG00000249249, ENSG00000249319, ENSG00000249372, ENSG00000249406, ENSG00000249494, ENSG00000249539, ENSG00000249572,
ENSG00000249673, ENSG00000249679, ENSG00000249740, ENSG00000249741, ENSG00000249766, ENSG00000249776, ENSG00000249786, ENSG00000249808, ENSG00000249840, ENSG00000249844, ENSG00000249846, ENSG00000249898, ENSG00000249973, ENSG00000249986, ENSG00000249996, ENSG00000250025, ENSG00000250049, ENSG00000250061, ENSG00000250076, ENSG00000250099, ENSG00000250147, ENSG00000250159, ENSG00000250222, ENSG00000250264, ENSG00000250299

Factor: VDR (vitamin D receptor)
